GO term: D-ribose transmembrane transporter activity
Species: Arabidopsis thaliana
Database: Gene Ontology annotations
Description: Enables the transfer of D-ribose from one side of a membrane to the other. As beta-D-ribofuranose, D-ribose forms the glycose group of all ribonucleosides, ribonucleotides and ribonucleic acids, and also of ribose phosphates, various glycosides, some coenzymes and some forms of vitamin B12.
Identifier: GO:0015591
Parent terms: is a pentose transmembrane transporter activity
Aspect: molecular function
Evidence codes: IDA direct assay

Genes annotated directly (1):
- PMT5 (polyol/monosaccharide transporter 5): enables, IDA PMID:15598803
